Organism: Sus scrofa
Source: Gene Ontology annotations
Aspect: biological process
Evidence codes: IBA biological aspect of ancestor; IEA electronic annotation

Genes annotated directly (3):
- CORO2B (coronin 2B): involved in, IBA
- CTTN (cortactin): involved in, IBA
- RSL1D1 (ribosomal L1 domain containing 1): involved in, IBA

Genes annotated directly: involved in, IEA (12):
PEAK1 BCR SRC THSD1 WHAMM FERMT2 TSPAN11 RHOD TAOK2 PIP5K1A ACTN3 CDH11

GO term: focal adhesion assembly
The aggregation and bonding together of a set of components to form a focal adhesion, a complex of intracellular signaling and structural proteins that provides a structural link between the internal actin cytoskeleton and the ECM, and also function as a locus of signal transduction activity.
Identifier: GO:0048041
Parent terms: is a cell-substrate junction assembly; part of cell-matrix adhesion
